Organism: Mus musculus
Source: CellMarker 2.0
Tissue: Peritoneal cavity
Condition: normal

Marker genes (2):
- Fc-epsilon RI-alpha: experiment (PMID 22068549)
- Kit (Kit proto-oncogene receptor tyrosine kinase): experiment (PMID 22068549)

Cell type: Mast cell, Peritoneal cavity
Cell Ontology: CL:0000097
Papers: Mast cells cultured from IL-3-treated mice show impaired responses to bacterial antigen stimulation. Inflammation research : official journal of the European Histamine Research 2011 (PMID 22068549)
